Organism: Homo sapiens
Source: Gene Ontology annotations
Aspect: biological process
Evidence codes: IDA direct assay; IMP mutant phenotype; ISS sequence or structural similarity

Genes annotated directly (3):
- WFDC2 (WAP four-disulfide core domain 2): involved in, ISS
- FOXJ1 (forkhead box J1): involved in, IDA PMID:20539013
- TP73 (tumor protein p73): involved in, IMP PMID:34077761

GO term: positive regulation of lung ciliated cell differentiation
Any process that activates or increases the frequency, rate or extent of lung ciliated cell differentiation.
Identifier: GO:1901248
Synonyms: up regulation of lung ciliated cell differentiation; up-regulation of lung ciliated cell differentiation; upregulation of lung ciliated cell differentiation
Parent terms: is a positive regulation of epithelial cell differentiation; is a positive regulation of multicellular organismal process; is a regulation of lung ciliated cell differentiation
Regulates: positively regulates lung ciliated cell differentiation
